# pyridoxal 5'-phosphate salvage

Organism: Macaca mulatta
Source: Gene Ontology annotations
Aspect: biological process
Evidence codes: IBA biological aspect of ancestor; IEA electronic annotation

Any process that generates pyridoxal 5'-phosphate, the active form of vitamin B6, from derivatives of it without de novo synthesis.

Genes annotated directly (1):
- PDXK (pyridoxal kinase): involved in, IEA; IBA

Identifier: GO:0009443
Synonyms: pyridoxal 5' phosphate salvage
Parent terms: is a pyridoxal 5'-phosphate biosynthetic process; is a metabolic compound salvage
